# EPI-1785-1 (JAK3)

Organism: Homo sapiens
Source: Harmonizome dataset NURSA Protein Complexes
Set type: protein complex
Association: protein-protein complex associations by identification of protein in complex recovered using IP-MS
Measurement: protein complex by immuno-precipitation followed by mass spectrometry

Genes (27):
ACTG1, CLIC3, CPSF7, DCD, FHL3, HSPA1B, HSPA2, HSPA5, HSPA6, HSPA8, LCN1, LMNA, LRWD1, LTF, LYZ, MAD1L1, NUDT21, PHLDB1, SYCP2L, TFG, TUBA3E, TUBB, TUBB2A, TUBB4B, TUBB6,
UBQLN1, UBQLN4
